Organism: Homo sapiens
Source: miEAA, miRWalk GO mature

microRNAs (13):
hsa-miR-34a-5p, hsa-miR-26b-5p, hsa-miR-324-5p, hsa-miR-23a-3p, hsa-miR-335-5p, hsa-miR-16-5p, hsa-miR-877-3p, hsa-miR-124-3p, hsa-miR-331-3p, hsa-miR-92b-3p, hsa-miR-1-3p, hsa-miR-744-5p, hsa-miR-484

microRNA set: GO0005246 calcium channel regulator activity
